Organism: Homo sapiens
Source: Harmonizome dataset GO Biological Process Annotations 2023
Set type: biological process
Association: gene-biological process associations from curated gene annotations
Measurement: association by literature curation

Genes (19):
ABCC9, AKR1C1, CITED1, DGKQ, DUOX1, DUOX2, ENPP1, KCNJ11, NDUFS4, NT5E, P2RX4, P2RX7, RFC3, STAT1, TLR7, TRIM16, TRPC3, TYMS, VGF

Gene set: response to organophosphorus
Any process that results in a change in state or activity of a cell or an organism (in terms of movement, secretion, enzyme production, gene expression, etc.) as a result of an organophosphorus stimulus. Organophosphorus is a compound containing phosphorus bound to an organic molecule; several organophosphorus compounds are used as insecticides, and they are highly toxic cholinesterase inhibitors. (Gene Ontology, GO_0046683)
Link: http://amigo.geneontology.org/amigo/term/GO_0046683
